CTNNB1 (Homo sapiens): relations recorded in curated interaction databases (part 1 of 2)

CTNNB1 interacts with A2M (IntAct) [PMID 32814053]; AAMP (BIND) [PMID 15735679]; AASS (BioGRID) [PMID 31536960]; ABCE1 (BioGRID) [PMID 27684187]; ABCF2 (BioGRID) [PMID 27684187]; ABCF3 (BioGRID) [PMID 27684187]; ABL1 (IntAct/BioGRID) [PMID 17318191, 23950177]; ACADVL (HPRD) [PMID 16212417]; ACLY (BioGRID) [PMID 27684187]; ACO2 (BioGRID) [PMID 27684187]; ACP1 (BioGRID/HPRD) [PMID 12438242]; ACTB (BioGRID/HPRD) [PMID 16212417, 22720799]; ACTG1 (BioGRID/HPRD) [PMID 16212417, 27684187]; ACTG2 (HPRD) [PMID 16212417]; ACTL6A (BioGRID) [PMID 27684187]; ACTN1 (BioGRID) [PMID 35831314]; ACTN4 (IntAct/BioGRID/HPRD) [PMID 16204054, 16212417, 25241761]; ADNP (BioGRID) [PMID 32533114]; ADSL (BioGRID) [PMID 27684187]; AFDN (BioGRID) [PMID 34079125]; AFG1L (BIND) [PMID 15735679]; AHCTF1 (IntAct) [PMID 20195357]; AHCY (IntAct/BioGRID) [PMID 27684187, 28877994]; AHR (IntAct/DIP/BioGRID) [PMID 19651607, 23174221, 31675361]; AJAP1 (BioGRID/HPRD) [PMID 14595118].
CTNNB1 interacts with AKAP12 (BIND/IntAct/BioGRID) [PMID 15735679, 20195357, 35271311]; AKT1 (BioGRID) [PMID 15492215, 17287208]; AKT1S1 (BIND) [PMID 15829968]; ALB (HPRD) [PMID 16212417]; ALDH1A1 (BioGRID) [PMID 32044720]; ALDH8A1 (BIND) [PMID 15735679]; AMER1 (IntAct/BioGRID) [PMID 17510365, 26496610, 27684187, 34079125]; AMFR (BioGRID) [PMID 31073040]; AMOT (IntAct/BioGRID) [PMID 24255178]; AMOTL1 (BioGRID) [PMID 34079125]; ANK2 (IntAct/BioGRID) [PMID 31264976, 34079125]; ANK3 (BioGRID) [PMID 34079125]; ANKRD26 (BioGRID) [PMID 34079125]; ANKRD35 (BioGRID) [PMID 27684187]; ANP32A (IntAct) [PMID 20195357]; ANP32B (HPRD) [PMID 16212417]; AP2M1 (IntAct/BioGRID) [PMID 24189400]; AP3D1 (IntAct) [PMID 20195357]; APC (BIND/IntAct/DIP/BioGRID/HPRD) [PMID 8259519, 8628279, 8638126, 9286858, 9707618, 10545404 and 35 more]; APC2 (BioGRID/HPRD) [PMID 9823329, 10021369, 10074433, 16212417, 16510875, 23840886]; API5 (BioGRID) [PMID 27684187]; APOA1 (BIND) [PMID 15592430, 15829968]; APOE (BioGRID) [PMID 27684187]; APP (BioGRID) [PMID 21832049]; APPL1 (IntAct) [PMID 20195357].
CTNNB1 interacts with AR (IntAct/DIP/BioGRID/HPRD) [PMID 10987273, 11792709, 11916967, 12588987, 12799378, 12944908 and 9 more]; ARF1 (BioGRID) [PMID 27684187]; ARFGEF1 (BioGRID) [PMID 27162341]; ARFGEF2 (BioGRID) [PMID 27162341]; ARHGAP21 (IntAct/BioGRID) [PMID 17510365, 32203420, 34079125]; ARHGAP24 (BioGRID) [PMID 36168627]; ARHGAP32 (BioGRID/HPRD) [PMID 12531901, 34079125]; ARHGAP5 (BioGRID) [PMID 34079125]; ARHGEF4 (HPRD) [PMID 10947987]; ARID4B (IntAct) [PMID 20195357]; ARMC8 (BioGRID) [PMID 18215130]; ARNT (BioGRID) [PMID 17220880, 27684187]; ARVCF (BioGRID) [PMID 27684187, 33961781, 34079125]; ASH2L (BioGRID) [PMID 16510874, 16510875]; ASIC2 (BIND) [PMID 15304487]; ASIC4 (BIND) [PMID 15735679]; ASXL2 (BioGRID) [PMID 34079125]; ATAD3A (BioGRID) [PMID 27684187]; ATF1 (BioGRID) [PMID 16230076]; ATF2 (IntAct/BioGRID) [PMID 22304920]; ATIC (BioGRID) [PMID 27684187]; ATM (BIND) [PMID 15592430, 15829968]; ATP1A1 (BioGRID) [PMID 27684187]; ATP2A2 (BioGRID) [PMID 27684187]; ATP5F1A (BioGRID) [PMID 27684187].
CTNNB1 interacts with ATP5F1B (BioGRID) [PMID 27684187]; ATP5F1C (BioGRID) [PMID 31536960]; ATP5PO (BIND) [PMID 15304487]; ATXN2L (BioGRID) [PMID 27684187]; AUH (BioGRID) [PMID 31536960]; AURKA (IntAct/BioGRID) [PMID 26496610]; AURKB (BIND/BioGRID) [PMID 15304487, 31586073]; AXIN1 (IntAct/DIP/BioGRID/HPRD) [PMID 9482734, 9501208, 9734785, 10228155, 12000790, 12421363 and 30 more]; AXIN2 (IntAct/DIP/BioGRID/HPRD) [PMID 9554852, 9566905, 10966653, 17510365, 22056988, 27684187]; BAGE3 (BIND) [PMID 15304487]; BAP1 (BioGRID) [PMID 30323974]; BAX (BIND) [PMID 15829968]; BBC3 (BIND) [PMID 15829968]; BCAR1 (BioGRID) [PMID 35831314]; BCCIP (BIND/IntAct) [PMID 15592430, 15829968, 20195357]; BCL2L1 (BioGRID) [PMID 27684187]; BCL2L11 (BIND) [PMID 15735679]; BCL3 (BIND/BioGRID/HPRD) [PMID 15829968]; BCL6 (IntAct/BioGRID) [PMID 25402006]; BCL9 (BIND/IntAct/BioGRID/HPRD) [PMID 11955446, 15294866, 15371335, 16630820, 17052462, 24360964 and 2 more]; BCL9L (BioGRID) [PMID 24360964]; BDNF (IntAct) [PMID 32814053]; BIRC2 (BIND) [PMID 15592430, 15829968]; BIRC3 (BIND) [PMID 15592430, 15829968]; BIRC5 (BIND) [PMID 15304487].
CTNNB1 interacts with BLTP1 (IntAct) [PMID 20195357]; BLVRB (BIND) [PMID 15829968]; BMPR1A (BioGRID) [PMID 27684187]; BOC (BioGRID/HPRD) [PMID 12634428]; BRCA1 (BioGRID) [PMID 20215423, 26831064, 34591612]; BRCC3 (BioGRID) [PMID 30323974]; BRD2 (BIND) [PMID 15735679]; BRD4 (BioGRID) [PMID 32416067]; BRIX1 (IntAct) [PMID 20195357]; BRWD1 (BIND) [PMID 15304487]; BTF3 (BioGRID) [PMID 15492215, 27684187, 33644029]; BTRC (BIND/IntAct/DIP/BioGRID/HPRD) [PMID 9990852, 10023660, 10074433, 10228155, 12114015, 12820959 and 55 more]; C11orf52 (BioGRID) [PMID 34079125]; C1QBP (BioGRID/HPRD) [PMID 16212417, 35366893]; CA9 (BioGRID/HPRD) [PMID 14567991, 17220880]; CACYBP (IntAct/BioGRID) [PMID 11389839, 21466614, 25241761, 35184390, 35831314]; CAD (BioGRID) [PMID 27684187]; CAGE1 (BIND) [PMID 15735679]; CALM1 (BioGRID) [PMID 27684187]; CALM2 (BioGRID) [PMID 27684187]; CALM3 (BioGRID) [PMID 27684187]; CAND1 (BioGRID) [PMID 27684187]; CAPRIN1 (BioGRID) [PMID 27684187]; CAPZA1 (BioGRID/HPRD) [PMID 16212417, 27684187]; CAPZA2 (BioGRID/HPRD) [PMID 16212417, 27684187].
CTNNB1 interacts with CARM1 (BioGRID) [PMID 11983685]; CASP3 (IntAct/BioGRID/HPRD) [PMID 9348292, 25241761]; CASP6 (IntAct) [PMID 32814053]; CASP8 (HPRD) [PMID 12189238]; CAV1 (IntAct/BioGRID) [PMID 18356165, 19244345]; CBFB (BioGRID) [PMID 27684187]; CBL (BioGRID) [PMID 23744067, 25784557, 30029779]; CBS (IntAct) [PMID 32814053]; CBX3 (BioGRID) [PMID 27684187]; CBX5 (BioGRID) [PMID 27684187]; CBY1 (IntAct/DIP/BioGRID/HPRD) [PMID 12712206, 18334222, 20096688]; CCDC120 (BioGRID) [PMID 27684187]; CCDC6 (BioGRID) [PMID 19223551, 32062451]; CCDC8 (BioGRID) [PMID 24711643]; CCDC85C (BioGRID) [PMID 34079125]; CCDC88A (BioGRID) [PMID 34079125]; CCDC88C (BioGRID) [PMID 34079125]; CCL2 (BIND) [PMID 15304487]; CCN2 (BIND) [PMID 15735679]; CCNA1 (BioGRID) [PMID 14985333]; CCNA2 (BioGRID) [PMID 14985333]; CCND1 (BIND/HPRD) [PMID 11836555, 15592430, 15829968, 17208333, 17289029]; CCNE1 (BioGRID) [PMID 14985333]; CCNF (BioGRID) [PMID 36114006]; CCT2 (IntAct/BioGRID) [PMID 23245942, 27684187].
CTNNB1 interacts with CCT4 (BioGRID) [PMID 27684187]; CD209 (BIND) [PMID 15829968]; CD47 (BioGRID) [PMID 29463646]; CD81 (IntAct) [PMID 32900848]; CD82 (BIND) [PMID 15592430, 15829968]; CDC27 (BIND/BioGRID) [PMID 15304487, 16510875]; CDC37 (BioGRID) [PMID 27684187]; CDC42 (BioGRID) [PMID 31871319]; CDC42EP5 (BIND) [PMID 15829968]; CDC6 (BIND) [PMID 15304487]; CDC73 (IntAct/BioGRID/HPRD) [PMID 16630820, 21726809, 29774127]; CDH1 (BIND/IntAct/DIP/BioGRID/HPRD) [PMID 7542250, 7876318, 7954478, 8227214, 9214391, 9233779 and 61 more]; CDH10 (IntAct/BioGRID) [PMID 10861224, 26496610]; CDH11 (BioGRID/HPRD) [PMID 10029089, 18302981, 25466890]; CDH12 (BioGRID) [PMID 33961781]; CDH15 (HPRD) [PMID 9545347]; CDH16 (HPRD) [PMID 15023525]; CDH18 (BioGRID) [PMID 10207020]; CDH2 (IntAct/DIP/BioGRID/HPRD) [PMID 8120095, 11821434, 11835406, 12077367, 12151522, 12604612 and 12 more]; CDH24 (HPRD) [PMID 12734196]; CDH3 (BioGRID/HPRD) [PMID 10381631, 10910767, 11889072, 23180380, 27684187, 33961781]; CDH5 (IntAct/BioGRID/HPRD) [PMID 9434630, 12003790, 12413882, 17057644, 18287330, 18662404 and 7 more]; CDH6 (BioGRID) [PMID 10207020]; CDH7 (BioGRID/HPRD) [PMID 10861224]; CDH8 (IntAct/BioGRID/HPRD) [PMID 9521872, 28514442, 33961781].
CTNNB1 interacts with CDH9 (BioGRID/HPRD) [PMID 10861224]; CDK1 (BIND/BioGRID) [PMID 15592430, 15829968, 32511789]; CDK2 (BioGRID) [PMID 14985333]; CDK5R1 (BioGRID/HPRD) [PMID 11168528, 16029324]; CDK6 (IntAct/BioGRID/HPRD) [PMID 17208333, 25241761]; CDK9 (BioGRID) [PMID 27684187]; CDKN1A (BIND) [PMID 15735679]; CDON (BioGRID/HPRD) [PMID 12634428]; CEBPA (HPRD) [PMID 12861022]; CEP128 (IntAct/BioGRID) [PMID 26638075]; CEP63 (IntAct) [PMID 35709258]; CEP78 (BioGRID) [PMID 35271311]; CFAP298 (BIND/BioGRID) [PMID 15304487, 26472760]; CFL1 (BioGRID) [PMID 27684187]; CFTR (IntAct/BioGRID) [PMID 26618866, 36012204]; CGAS (BIND) [PMID 15735679]; CGNL1 (BioGRID) [PMID 34079125]; CHD4 (BioGRID) [PMID 27684187]; CHD6 (BioGRID) [PMID 36473865]; CHD8 (BioGRID/HPRD) [PMID 11744694, 18378692, 22083958]; CHMP4B (BioGRID) [PMID 31586073]; CHRND (BIND) [PMID 15735746]; CHUK (BioGRID/HPRD) [PMID 11527961, 12589056]; CIT (BioGRID) [PMID 31586073]; CITED1 (BioGRID) [PMID 15843474].
CTNNB1 interacts with CITED2 (BIND) [PMID 15735679]; CKAP5 (IntAct) [PMID 17510365]; CLMN (BioGRID) [PMID 34079125, 35271311]; CLTA (IntAct/BioGRID) [PMID 20195357, 27684187]; CLU (BIND) [PMID 15592430]; CNGB3 (BIND) [PMID 15592430]; CNOT2 (BioGRID) [PMID 27684187]; CNOT3 (BIND) [PMID 15829968]; CNR1 (BIND) [PMID 15735679]; COPA (BioGRID) [PMID 27684187]; COPE (BioGRID) [PMID 27684187]; COPS3 (BioGRID) [PMID 19576224]; COPS5 (BioGRID) [PMID 19576224, 24882689]; COPS8 (BioGRID) [PMID 19576224]; COPZ2 (BIND) [PMID 15304487]; CORO1B (BioGRID) [PMID 27684187]; COX4I1 (BioGRID) [PMID 31536960]; COX5B (BIND) [PMID 15735679]; COX7B (BioGRID) [PMID 31536960]; COX8A (BioGRID) [PMID 31536960]; CPSF1 (HPRD) [PMID 17289029]; CPSF7 (BioGRID) [PMID 27684187]; CRBN (BioGRID) [PMID 34489457]; CREB1 (BIND/BioGRID) [PMID 15735679, 17962194, 19223551, 23671189]; CREBBP (IntAct/BioGRID/HPRD) [PMID 11973335, 16476742, 18347063, 19223551, 21751375, 23273993 and 5 more].
CTNNB1 interacts with CRYAB (IntAct/BioGRID) [PMID 17487982, 22158051, 31638302, 32814053]; CRYL1 (BioGRID) [PMID 27684187]; CRYZL1 (BIND) [PMID 15304487]; CSNK1A1 (IntAct/BioGRID/HPRD) [PMID 12000790, 17510365, 27684187, 29674637, 31462704, 34352208 and 1 more]; CSNK1D (HPRD) [PMID 12000790]; CSNK1E (IntAct) [PMID 11425858]; CSNK2A1 (HPRD) [PMID 12432063]; CSNK2A2 (HPRD) [PMID 10806215]; CSNK2B (HPRD) [PMID 12432063]; CSTF3 (BIND) [PMID 15592430, 15829968]; CTBP1 (IntAct/BioGRID) [PMID 15525529, 24469828, 31041561]; CTBP2 (BioGRID) [PMID 27684187, 30585266]; CTNNA1 (BIND/IntAct/DIP/BioGRID/HPRD) [PMID 7706414, 7954478, 9512503, 9762469, 11080149, 11179419 and 19 more]; CTNNA2 (IntAct/DIP/BioGRID) [PMID 17679699, 26344197, 33961781]; CTNNA3 (IntAct/BioGRID/HPRD) [PMID 11590244, 23136403, 23718855, 25241761, 28514442, 33961781]; CTNNBIP1 (BIND/IntAct/BioGRID/HPRD) [PMID 10898789, 12408824, 12408825, 15327768, 15893313, 17072306 and 10 more]; CTNND1 (BioGRID/HPRD) [PMID 9535896, 11712088, 27684187, 33961781, 34079125, 35271311 and 1 more]; CTNND2 (HPRD) [PMID 9971746]; CTSD (BIND) [PMID 15592430, 15829968]; CTTN (IntAct) [PMID 28877994]; CUL1 (IntAct/BioGRID) [PMID 10713156, 18805092]; CUL3 (IntAct/BioGRID) [PMID 21145461]; CUL4A (BioGRID) [PMID 17954973]; CUL4B (DIP) [PMID 19651607]; CUX1 (BioGRID) [PMID 27684187].
CTNNB1 interacts with CYFIP1 (BioGRID) [PMID 27684187]; CYLD (BioGRID) [PMID 30323974, 31067453]; CYTH2 (BIND) [PMID 15829968]; DACT1 (IntAct) [PMID 22470507]; DAD1 (BioGRID) [PMID 27684187]; DARS1 (BioGRID) [PMID 27684187]; DAXX (HPRD) [PMID 16569639]; DAZAP2 (BioGRID) [PMID 19304756]; DCAF4 (BioGRID) [PMID 30945288]; DDB1 (IntAct/DIP/BioGRID) [PMID 19651607, 27684187]; DDB2 (BIND) [PMID 15592430, 15829968]; DDR2 (IntAct/BioGRID) [PMID 35384245]; DDX1 (BioGRID) [PMID 16230076, 27684187]; DDX17 (BioGRID) [PMID 27684187]; DDX18 (BIND) [PMID 15735679]; DDX39B (BioGRID) [PMID 27684187]; DDX3X (BioGRID) [PMID 27684187]; DDX5 (BioGRID) [PMID 16230076, 27684187, 35831314]; DHX8 (BIND) [PMID 15304487]; DHX9 (BioGRID) [PMID 16230076, 27684187]; DIMT1 (BioGRID) [PMID 27684187]; DKK1 (IntAct/BioGRID) [PMID 25241761]; DLG1 (BioGRID) [PMID 34079125]; DLG2 (BIND) [PMID 15592430, 15829968]; DLG5 (BioGRID/HPRD) [PMID 12657639, 27684187, 34079125].
CTNNB1 interacts with DLGAP1 (BioGRID) [PMID 9286858]; DMWD (IntAct) [PMID 32814053]; DNAJB4 (HPRD) [PMID 17289029]; DNAJC11 (BioGRID) [PMID 31536960]; DNAJC28 (BIND) [PMID 15304487]; DNAJC5 (BioGRID) [PMID 33957083]; DNAJC8 (IntAct) [PMID 20195357]; DNMT1 (IntAct/BioGRID) [PMID 25753001, 33643786]; DOT1L (IntAct/DIP/BioGRID) [PMID 20203130, 21103407]; DPP9 (BIND) [PMID 15829968]; DSC3 (BioGRID/HPRD) [PMID 10769211]; DSCAM (BIND) [PMID 15304487]; DSG2 (BioGRID) [PMID 34079125]; DST (BioGRID) [PMID 34079125]; DTNA (BioGRID) [PMID 34079125]; DUX4 (BioGRID) [PMID 26816005]; DVL1 (IntAct/BioGRID/HPRD) [PMID 10806215, 25241761]; DVL2 (BioGRID/HPRD) [PMID 10806215]; DVL3 (BioGRID/HPRD) [PMID 10806215]; DYNC1H1 (BioGRID) [PMID 27684187]; E2F3 (IntAct) [PMID 22157815]; EBAG9 (BIND) [PMID 15592430]; ECT2 (BioGRID) [PMID 31586073]; EEF1A1 (BIND) [PMID 15735679]; EEF1D (BioGRID) [PMID 27684187].
CTNNB1 interacts with EEF2 (BioGRID) [PMID 27684187]; EFTUD2 (BioGRID) [PMID 27684187]; EGFR (IntAct/BioGRID/HPRD) [PMID 9233779, 9535896, 11950845, 24189400, 35384245]; EGLN3 (BioGRID) [PMID 26972000]; EGR1 (IntAct/BioGRID) [PMID 21743491]; EGR2 (BIND) [PMID 15592430, 15829968]; EHD1 (BIND) [PMID 15592430, 15829968]; EHD3 (BIND) [PMID 15735679]; EIF2S1 (BioGRID) [PMID 27684187]; EIF3E (BioGRID) [PMID 35271311]; EIF3J (BioGRID) [PMID 27684187]; EIF4A3 (BioGRID) [PMID 27684187]; EIF4E (BioGRID) [PMID 30361391]; EIF6 (BioGRID) [PMID 27684187]; ELAVL1 (BioGRID) [PMID 22544606, 27684187]; ELK1 (IntAct/BioGRID) [PMID 31980649]; EMD (IntAct/BioGRID) [PMID 16858403, 27684187]; ENKUR (BioGRID) [PMID 35114328, 35296779, 35414777]; ENPP2 (BIND) [PMID 15592430]; EP300 (BioGRID/HPRD) [PMID 11050151, 12408825, 15060161, 15572674, 15806138, 26123998 and 7 more]; EP400 (DIP/BioGRID) [PMID 16510874, 16510875, 18087039]; EPAS1 (BioGRID) [PMID 23275444]; EPB41L5 (BioGRID) [PMID 34079125]; EPHA2 (IntAct/DIP/BioGRID) [PMID 18948590, 34079125]; EPHA5 (IntAct/BioGRID) [PMID 35384245].
CTNNB1 interacts with EPHA7 (IntAct/BioGRID) [PMID 35384245]; EPHA8 (IntAct/BioGRID) [PMID 35384245]; EPHB2 (IntAct/BioGRID) [PMID 35384245]; ERBB2 (BIND/BioGRID/HPRD) [PMID 7702605, 11245482, 11950845, 15304487]; ERBIN (IntAct/BioGRID/HPRD) [PMID 11821434, 12047349, 15123239, 27684187, 34079125]; ERCC1 (BIND) [PMID 15829968]; ERCC2 (BIND) [PMID 15829968]; ERCC3 (BIND) [PMID 15735679]; ERLIN1 (BioGRID) [PMID 27684187]; ERMN (IntAct) [PMID 20195357]; ESR1 (BIND/IntAct/BioGRID/HPRD) [PMID 15304487]; ESR2 (IntAct/BioGRID) [PMID 21182203, 29509190]; ETS1 (IntAct) [PMID 24562386]; EVA1C (BIND) [PMID 15304487]; EWSR1 (BioGRID) [PMID 27684187]; EXT1 (BIND) [PMID 15592430]; EZH2 (BioGRID) [PMID 17502350, 19661437, 27634302, 31130994]; EZR (BIND/BioGRID/HPRD) [PMID 10462524, 15735679]; F2 (BioGRID) [PMID 11916967]; F2RL2 (HPRD) [PMID 17057644]; FAF1 (BioGRID) [PMID 21411632, 22730322, 26456834]; FAM117B (BioGRID) [PMID 35271311]; FAM193A (BioGRID) [PMID 34079125]; FANCA (BioGRID) [PMID 22653977, 24469828]; FANCC (BioGRID) [PMID 22653977, 24469828].
CTNNB1 interacts with FANCE (BioGRID) [PMID 24469828]; FANCF (BioGRID) [PMID 24469828]; FANCG (BioGRID) [PMID 22653977]; FARSA (BioGRID) [PMID 27684187]; FAS (BIND/IntAct/BioGRID) [PMID 15592430, 15829968, 25241761]; FBXO16 (BioGRID) [PMID 30714168]; FBXO31 (BioGRID) [PMID 33664230]; FBXO45 (BioGRID) [PMID 25143387]; FBXW11 (IntAct/BioGRID) [PMID 10321728, 16085715, 17510365, 22017875, 22682247, 24500709 and 5 more]; FBXW2 (BioGRID) [PMID 30918250]; FBXW7 (BioGRID) [PMID 27485116]; FER (BioGRID/HPRD) [PMID 12640114]; FERMT2 (IntAct/BioGRID) [PMID 22699938, 27713156]; FGF14 (IntAct) [PMID 32814053]; FGF4 (BIND) [PMID 15592430, 15829968]; FGFR1 (BIND/IntAct/BioGRID) [PMID 11401320, 15592430, 18302981, 25241761, 35384245]; FHIT (IntAct/DIP/BioGRID) [PMID 18077326]; FHL2 (BioGRID/HPRD) [PMID 12466281, 27684187, 35831314]; FKBP4 (BioGRID) [PMID 27684187]; FLI1 (BIND) [PMID 15592430, 15829968]; FLII (BioGRID) [PMID 27684187]; FLOT1 (BioGRID) [PMID 34079125]; FLRT1 (BIND) [PMID 15592430, 15829968]; FLT1 (IntAct/BioGRID/HPRD) [PMID 12920240, 23397142]; FMR1 (BioGRID) [PMID 30361391].
CTNNB1 interacts with FOSB (BIND) [PMID 15829968]; FOSL1 (BIND) [PMID 15592430, 15829968]; FOXB1 (IntAct/BioGRID) [PMID 25609649]; FOXM1 (IntAct/BioGRID) [PMID 22014570, 26912724]; FOXO1 (BIND/HPRD) [PMID 15905404]; FOXO3 (BIND/IntAct/BioGRID) [PMID 15735679, 15905404, 29361949]; FOXO4 (BIND/BioGRID/HPRD) [PMID 15905404, 20874444]; FOXP1 (BioGRID) [PMID 35271311]; FOXP4 (BIND) [PMID 15735679]; FRMD5 (IntAct) [PMID 22846708]; FSCN1 (HPRD) [PMID 10026156]; FUS (BioGRID) [PMID 16230076]; FUT3 (BIND) [PMID 15829968]; FYN (IntAct/BioGRID/HPRD) [PMID 12640114, 25241761]; FZD8 (BIND) [PMID 15592430, 15829968]; FZR1 (BioGRID) [PMID 33306668]; G3BP1 (BioGRID) [PMID 27684187]; GAL (BIND) [PMID 15592430, 15829968]; GANAB (BioGRID) [PMID 27684187]; GAPDH (IntAct/BioGRID) [PMID 27684187, 32814053]; GART (BIND) [PMID 15304487]; GDF15 (BIND) [PMID 15829968]; GEMIN5 (BioGRID) [PMID 16230076]; GET1 (BIND) [PMID 15304487]; GFAP (IntAct) [PMID 32814053].
CTNNB1 interacts with GFPT1 (BioGRID) [PMID 27684187]; GGNBP2 (BIND) [PMID 15304487]; GID8 (BioGRID) [PMID 28829046]; GIPC1 (BIND) [PMID 15829968]; GJA1 (BIND/BioGRID) [PMID 15735679, 34079125]; GLDC (BioGRID) [PMID 34244482]; GLIS2 (IntAct/BioGRID/HPRD) [PMID 17289029]; GMPPA (BIND) [PMID 15735679]; GNA13 (HPRD) [PMID 11136230]; GPC1 (BioGRID) [PMID 27684187]; GPI (BIND) [PMID 15829968]; GPSM2 (HPRD) [PMID 17289029]; GRB10 (IntAct/BioGRID) [PMID 31980649]; GRID1 (BIND) [PMID 15592430, 15829968]; GRIK2 (HPRD) [PMID 12151522]; GRIN1 (HPRD) [PMID 10862698]; GRIN2D (HPRD) [PMID 10862698]; GSK3A (IntAct/BioGRID) [PMID 17510365, 25897075, 26496610, 27684187]; GSK3B (BIND/IntAct/BioGRID/HPRD) [PMID 8638126, 9482734, 9501208, 9566905, 10074433, 10228155 and 35 more]; GSTP1 (BIND) [PMID 15592430, 15829968]; GTF2E2 (BIND) [PMID 15592430]; GTF2H1 (BIND) [PMID 15592430, 15829968]; GYPC (BIND) [PMID 15735679]; H1-2 (BioGRID) [PMID 18258596, 27684187]; H2AC6 (BIND) [PMID 15735679].
CTNNB1 interacts with H2BC11 (BIND) [PMID 15735679]; H2BC13 (BIND) [PMID 15735679]; H3C1 (BioGRID) [PMID 27684187]; H3C10 (BioGRID) [PMID 27684187]; H3C11 (BioGRID) [PMID 27684187]; H3C12 (BioGRID) [PMID 27684187]; H3C2 (BioGRID) [PMID 27684187]; H3C3 (BioGRID) [PMID 27684187]; H3C4 (BioGRID) [PMID 27684187]; H3C6 (BioGRID) [PMID 27684187]; H3C7 (BioGRID) [PMID 27684187]; H3C8 (BioGRID) [PMID 27684187]; H4C1 (BioGRID) [PMID 27684187]; H4C11 (BioGRID) [PMID 27684187]; H4C12 (BioGRID) [PMID 27684187]; H4C13 (BioGRID) [PMID 27684187]; H4C14 (BioGRID) [PMID 27684187]; H4C15 (BioGRID) [PMID 27684187]; H4C16 (BioGRID) [PMID 27684187]; H4C2 (BioGRID) [PMID 27684187]; H4C3 (BioGRID) [PMID 27684187]; H4C4 (BioGRID) [PMID 27684187]; H4C5 (BioGRID) [PMID 27684187]; H4C6 (BioGRID) [PMID 27684187]; H4C8 (BioGRID) [PMID 27684187].
CTNNB1 interacts with H4C9 (BioGRID) [PMID 27684187]; HBB (BIND) [PMID 15592430, 15829968]; HBE1 (BIND) [PMID 15592430, 15829968]; HDAC1 (IntAct/BioGRID) [PMID 10958684, 16204248, 17412698, 19166851, 27684187, 31130994]; HDAC2 (BioGRID) [PMID 27684187]; HDAC4 (BioGRID) [PMID 16204248]; HDAC6 (IntAct/BioGRID) [PMID 18356165, 23084749, 35831314]; HDAC7 (BioGRID) [PMID 20224040, 21836063, 27684187, 30691485, 36163081]; HDGF (BioGRID) [PMID 35831314]; HDLBP (BioGRID) [PMID 27684187]; HECTD1 (BioGRID) [PMID 29511261]; HERC2 (BioGRID) [PMID 25476789, 30279242]; HERC5 (BioGRID) [PMID 20581239, 27668402, 28744352]; HERPUD1 (BIND) [PMID 15592430]; HEY1 (BIND) [PMID 15592430]; HIC1 (IntAct/HPRD) [PMID 16724116]; HIF1A (IntAct/BioGRID/HPRD) [PMID 17220880, 22865883, 23246962, 23671189, 24650032]; HINT1 (BioGRID) [PMID 16014379, 22647378]; HIP1 (IntAct) [PMID 32814053]; HLA-A (BIND) [PMID 15735679]; HMBOX1 (BioGRID) [PMID 27684187]; HMGA2 (BioGRID) [PMID 35831314]; HMGB1 (BioGRID) [PMID 27684187]; HMGB2 (BioGRID) [PMID 27684187]; HMGN1 (BIND) [PMID 15304487].
CTNNB1 interacts with HNF1A (HPRD) [PMID 12107263]; HNF1B (BioGRID) [PMID 27684187]; HNF4A (IntAct/BioGRID/HPRD) [PMID 12944908, 17289029, 25241761]; HNRNPA1 (BioGRID) [PMID 15492215, 16230076, 27684187]; HNRNPA2B1 (BioGRID) [PMID 16230076, 27684187]; HNRNPC (BioGRID) [PMID 27684187]; HNRNPK (BioGRID) [PMID 16230076, 27684187]; HNRNPM (BioGRID) [PMID 16230076, 27684187]; HNRNPU (BioGRID) [PMID 27684187]; HOOK2 (IntAct) [PMID 34882091]; HPSE2 (BIND) [PMID 15592430, 15829968]; HRAS (BioGRID) [PMID 30639242]; HSP90AA1 (IntAct/BioGRID/HPRD) [PMID 16212417, 27684187, 31536960, 32814053]; HSP90AB1 (BioGRID) [PMID 15492215, 27684187, 31536960]; HSP90B1 (BioGRID) [PMID 27684187]; HSPA1A (BioGRID/HPRD) [PMID 15492215, 16212417, 27684187]; HSPA1B (BioGRID/HPRD) [PMID 15492215, 16212417, 27684187]; HSPA5 (BioGRID/HPRD) [PMID 16212417, 27684187]; HSPA7 (BioGRID) [PMID 15492215, 27684187]; HSPA8 (BioGRID) [PMID 15492215, 27684187, 32687490]; HSPA9 (BioGRID/HPRD) [PMID 16212417, 27684187]; HSPB1 (BioGRID) [PMID 27684187]; HSPD1 (BioGRID/HPRD) [PMID 16212417, 27684187]; HSPE1 (BioGRID) [PMID 27684187]; HSPH1 (BioGRID) [PMID 27684187].
CTNNB1 interacts with HTT (IntAct/BioGRID) [PMID 17500595, 20531388, 32814053]; HUWE1 (BioGRID) [PMID 25147182, 27684187, 28137882]; ICAM1 (BIND) [PMID 15829968]; IDH3B (BioGRID) [PMID 27684187]; IER2 (BIND) [PMID 15829968]; IFNAR1 (BIND) [PMID 15304487]; IFNGR2 (BIND) [PMID 15304487]; IFRD1 (BioGRID) [PMID 16204248]; IGF1R (IntAct/BioGRID) [PMID 22261717, 27684187]; IGF2 (BIND) [PMID 15592430, 15829968]; IGF2-AS (BIND) [PMID 15592430, 15829968]; IGF2BP1 (HPRD) [PMID 16778892]; IGFBP2 (BIND) [PMID 15735679]; IKBKB (IntAct/BioGRID/HPRD) [PMID 11527961, 25241761]; IL10RB (BIND) [PMID 15304487]; IL11 (BIND) [PMID 15829968]; IL1B (BIND) [PMID 15735679]; ILF3 (BioGRID) [PMID 27684187]; ILK (IntAct/BioGRID) [PMID 25852190]; IMMT (BioGRID) [PMID 27684187]; IMPDH2 (BioGRID) [PMID 27684187]; INSR (BIND) [PMID 15829968]; IQGAP1 (IntAct/DIP/BioGRID/HPRD) [PMID 11734550, 17098867, 22519731, 22662192, 27684187]; IRF2BPL (BioGRID) [PMID 29374064, 35733354]; ISG15 (BioGRID) [PMID 20581239].
CTNNB1 interacts with ITFG1 (BioGRID) [PMID 25437307]; ITPR3 (BIND) [PMID 15735679]; ITSN1 (BIND) [PMID 15304487]; JADE1 (BioGRID) [PMID 18806787]; JCAD (BioGRID) [PMID 34079125]; JMJD1C (BIND) [PMID 15592430, 15829968]; JOSD1 (BioGRID) [PMID 30323974]; JOSD2 (BioGRID) [PMID 30323974, 35568970]; JPH3 (IntAct) [PMID 32814053]; JRK (IntAct) [PMID 21399610]; JUNB (BIND) [PMID 15829968]; JUND (BIND) [PMID 15829968]; JUP (BIND/IntAct/DIP/BioGRID/HPRD) [PMID 8120095, 8628279, 9535896, 11136974, 11712088, 11713476 and 8 more]; KANK1 (IntAct) [PMID 16968744]; KAT2A (BioGRID) [PMID 16510874, 20937768]; KAT2B (BioGRID) [PMID 18987336]; KAT6A (BioGRID) [PMID 34079125]; KBTBD4 (BioGRID) [PMID 33417871]; KCNJ12 (BIND) [PMID 15304487]; KCNJ14 (BIND) [PMID 15829968]; KCNJ15 (BIND) [PMID 15304487]; KCTD1 (BioGRID) [PMID 24736394]; KCTD11 (BioGRID) [PMID 34453479]; KDM1A (IntAct) [PMID 25753001]; KDR (HPRD) [PMID 12920240].
CTNNB1 interacts with KHDRBS1 (BioGRID) [PMID 27684187]; KIAA1217 (BioGRID) [PMID 34079125]; KIAA1671 (BioGRID) [PMID 34079125]; KIF14 (BioGRID) [PMID 31586073]; KIF20A (BioGRID) [PMID 31586073]; KIF22 (BioGRID) [PMID 27684187]; KIF23 (BioGRID) [PMID 31586073]; KIF3A (BioGRID) [PMID 27684187]; KIF5B (BioGRID) [PMID 27684187]; KLC2 (BioGRID) [PMID 27684187]; KLF5 (BioGRID) [PMID 19435907]; KLK3 (BIND) [PMID 15829968]; KMT2A (BioGRID) [PMID 16510874, 16510875]; KMT2D (BioGRID) [PMID 16510874, 16510875]; KPNB1 (BioGRID) [PMID 27568288]; KRAS (IntAct/BioGRID) [PMID 27684187, 30194290, 34079125]; KRT1 (HPRD) [PMID 16212417]; KRT18 (HPRD) [PMID 16212417]; KRT19 (BioGRID) [PMID 27345400]; KRT8 (HPRD) [PMID 16212417]; KRT9 (HPRD) [PMID 16212417]; KRTAP6-3 (BIND) [PMID 15304487]; L1TD1 (IntAct) [PMID 25702638]; L3MBTL3 (IntAct) [PMID 20195357]; LACTB (BioGRID) [PMID 31536960].
CTNNB1 interacts with LAD1 (BioGRID) [PMID 27684187]; LAMA4 (BIND) [PMID 15735679]; LAMP1 (IntAct/BioGRID) [PMID 29568061]; LAMP2 (IntAct) [PMID 32814053]; LAPTM4A (BIND) [PMID 15735679]; LARS1 (BioGRID) [PMID 27684187]; LATS2 (BioGRID) [PMID 24255178, 24360964]; LCA5L (BIND) [PMID 15304487]; LDHB (BioGRID) [PMID 15492215, 27684187]; LEF1 (BIND/IntAct/DIP/BioGRID/HPRD) [PMID 8757136, 9065403, 9419974, 10085258, 10890911, 10958684 and 23 more]; LENG1 (BIND) [PMID 15829968]; LENG8 (BIND) [PMID 15829968]; LENG9 (BIND) [PMID 15829968]; LEO1 (IntAct/BioGRID) [PMID 16630820]; LGALS3 (BioGRID) [PMID 27684187]; LGALS9 (BioGRID) [PMID 17353931, 31995728]; LIG1 (BIND) [PMID 15829968]; LIG3 (BioGRID) [PMID 27684187]; LIMCH1 (BioGRID) [PMID 27684187]; LIMD1 (BioGRID) [PMID 34079125]; LIMS1 (BIND) [PMID 15735679]; LINC00479 (BIND) [PMID 15304487]; LINC01194 (BioGRID) [PMID 14612521]; LMBR1L (BioGRID) [PMID 31073040]; LMNA (BioGRID/HPRD) [PMID 15355978, 16212417, 27684187].
CTNNB1 interacts with LMNB1 (BioGRID) [PMID 26912724, 27684187]; LMNB2 (BIND) [PMID 15829968]; LMO1 (BIND) [PMID 15592430, 15829968]; LMO7 (BioGRID) [PMID 27684187]; LRP1B (BIND) [PMID 15735679]; LRP2 (IntAct) [PMID 20195357]; LRP5 (BioGRID) [PMID 31262711]; LRP6 (IntAct/BioGRID) [PMID 16890161, 31262711]; LRP8 (IntAct) [PMID 32814053]; LRPPRC (BioGRID) [PMID 31536960]; LRRFIP2 (BioGRID) [PMID 27684187]; LSM12 (BioGRID) [PMID 27684187]; LUC7L2 (BioGRID) [PMID 27684187]; LYN (BioGRID) [PMID 34079125]; LZTS2 (BioGRID) [PMID 27684187, 34079125]; MAEA (BioGRID) [PMID 33184430]; MAGI1 (BioGRID/HPRD) [PMID 10772923, 27684187, 34079125]; MAGI2 (BioGRID/HPRD) [PMID 11526121, 11826105]; MAGI3 (BioGRID) [PMID 26452219]; MAGOHB (BioGRID) [PMID 27684187]; MAP1LC3B (IntAct/BioGRID) [PMID 23736261, 30806153]; MAP2K3 (IntAct/BioGRID) [PMID 31980649]; MAP3K2 (BioGRID) [PMID 26884171]; MAP3K7 (BIND) [PMID 15735679]; MAPK6 (IntAct/BioGRID) [PMID 26972000].
CTNNB1 interacts with MAPK8 (BioGRID) [PMID 19667122]; MAPK9 (BioGRID) [PMID 19667122]; MAPRE1 (IntAct/BioGRID) [PMID 10773885, 26496610, 35271311]; MAPT (IntAct/BioGRID) [PMID 35063084, 36634849]; MARCKS (BioGRID) [PMID 34079125]; MARCKSL1 (BioGRID) [PMID 27684187]; MAST1 (IntAct/BioGRID) [PMID 32707033]; MATR3 (BioGRID) [PMID 27684187]; MCM2 (BioGRID) [PMID 25963833]; MCM5 (BioGRID/HPRD) [PMID 16212417, 27684187]; MCM7 (IntAct/BioGRID) [PMID 23764002, 27684187]; MDFI (BIND) [PMID 15735679]; ME1 (BIND/BioGRID) [PMID 15735679, 27684187]; MECP2 (IntAct) [PMID 32814053]; MED13 (BIND) [PMID 15304487]; MED9 (BioGRID) [PMID 27684187]; MEG3 (BioGRID) [PMID 35968358]; MEIS1 (BIND) [PMID 15735679]; MEN1 (BIND/BioGRID) [PMID 15592430, 15829968, 16510874, 16510875, 19074834]; MET (IntAct/BioGRID/HPRD) [PMID 11254878, 11929826, 35384245]; MINDY3 (BIND) [PMID 15592430, 15829968]; MIS18A (BIND) [PMID 15304487]; MITF (HPRD) [PMID 15729346]; MKI67 (BIND/BioGRID) [PMID 15592430, 15829968, 27684187]; MKRN2 (BioGRID) [PMID 32460013].
CTNNB1 interacts with MKS1 (BioGRID) [PMID 35170427]; MLLT10 (IntAct/DIP/BioGRID) [PMID 20203130, 21103407]; MMP1 (BIND) [PMID 15592430, 15829968]; MOB3C (BioGRID) [PMID 37536630]; MOV10 (BioGRID) [PMID 22658674]; MPDZ (BioGRID) [PMID 34079125]; MPRIP (BioGRID) [PMID 27684187]; MPV17 (BIND) [PMID 15735679]; MRPL23 (BIND) [PMID 15592430, 15829968]; MSH2 (BIND) [PMID 15735679]; MSH6 (BIND) [PMID 15735679]; MSN (BioGRID) [PMID 26344197]; MT-CO2 (BioGRID) [PMID 31536960]; MTA2 (BioGRID) [PMID 35831314]; MTERF2 (BioGRID) [PMID 33961781]; MTHFD1 (BioGRID) [PMID 27684187]; MTO1 (BIND) [PMID 15735679]; MTUS1 (BIND) [PMID 15592430]; MUC1 (BIND/BioGRID/HPRD) [PMID 9139698, 9819408, 11152665, 11483589, 11877440, 12618757 and 2 more]; MXI1 (BIND) [PMID 15592430, 15829968]; MYADM (BIND) [PMID 15829968]; MYBBP1A (BioGRID) [PMID 27684187]; MYC (BIND/BioGRID) [PMID 15592430, 17220880, 35013218, 36424410]; MYH10 (BioGRID) [PMID 27684187]; MYH14 (BioGRID) [PMID 27684187].
CTNNB1 interacts with MYH9 (BioGRID) [PMID 27684187, 36448053]; MYL12B (BioGRID) [PMID 27684187]; MYL6 (BioGRID) [PMID 27684187]; MYO1B (BioGRID) [PMID 27684187]; MYO1C (BioGRID) [PMID 27684187]; MYO5B (BioGRID) [PMID 27684187]; MYO7A (BioGRID/HPRD) [PMID 11080149]; NAA15 (BioGRID) [PMID 35831314]; NAA25 (DIP) [PMID 17098867]; NAPA (IntAct) [PMID 28877994]; NAPG (IntAct) [PMID 28877994]; NBR2 (BIND) [PMID 15304487]; NCAM1 (BIND) [PMID 15592430, 15829968]; NCAM2 (BIND) [PMID 15304487]; NCL (BioGRID) [PMID 27684187]; NCOA2 (IntAct/HPRD) [PMID 12588987]; NCOA4 (BIND) [PMID 15592430, 15829968]; NDRG1 (IntAct/BioGRID/HPRD) [PMID 17220478]; NDRG2 (IntAct) [PMID 23068607]; NDUFA3 (BIND) [PMID 15829968]; NDUFS4 (BioGRID) [PMID 27684187]; NDUFV1 (BioGRID) [PMID 31536960]; NDUFV2 (IntAct) [PMID 32814053]; NEDD4L (BioGRID) [PMID 34330894]; NEK2 (BioGRID) [PMID 24501426].